Organism: Mus musculus
Source: miEAA, miRTarBase mature

microRNAs (13):
- mmu-miR-194-5p
- mmu-miR-466i-3p
- mmu-miR-1927
- mmu-miR-711
- mmu-miR-687
- mmu-miR-10b-5p
- mmu-miR-875-5p
- mmu-miR-669f-3p
- mmu-miR-362-3p
- mmu-miR-10a-5p
- mmu-miR-448-5p
- mmu-miR-329-3p
- mmu-miR-568

microRNA set: Nufip2
